Organism: Homo sapiens
Source: miEAA, miRTarBase mature

microRNAs (37):
- hsa-let-7a-5p
- hsa-let-7b-5p
- hsa-let-7c-5p
- hsa-let-7d-5p
- hsa-let-7e-5p
- hsa-let-7f-5p
- hsa-let-7g-5p
- hsa-let-7i-5p
- hsa-miR-1224-3p
- hsa-miR-1260a
- hsa-miR-1260b
- hsa-miR-377-5p
- hsa-miR-3925-3p
- hsa-miR-3927-3p
- hsa-miR-4293
- hsa-miR-4297
- hsa-miR-4451
- hsa-miR-4458
- hsa-miR-4500
- hsa-miR-455-3p
- hsa-miR-4722-3p
- hsa-miR-515-5p
- hsa-miR-519e-5p
- hsa-miR-5581-5p
- hsa-miR-596
- hsa-miR-6086
- hsa-miR-6499-3p
- hsa-miR-6516-5p
- hsa-miR-665
- hsa-miR-6727-3p
- hsa-miR-6747-3p
- hsa-miR-6807-5p
- hsa-miR-6831-5p
- hsa-miR-6838-3p
- hsa-miR-6840-3p
- hsa-miR-766-3p
- hsa-miR-98-5p

microRNA set: RAB19
